Organism: Homo sapiens
Source: Orphanet rare diseases and associated genes

Associated genes (2):
- MRE11 (MRE11 double strand break repair nuclease): disease-causing germline mutation(s) (loss of function), PMID:21227757
- RAD50 (RAD50 double strand break repair protein): disease-causing germline mutation(s), PMID:19409520

Disease: Nijmegen breakage syndrome-like disorder
Nijmegen breakage syndrome-like disorder is a rare, genetic multiple congenital anomalies/dysmorphic syndrome characterized by growth retardation, short stature, developmental delay, intellectual disability, craniofacial dysmorphism (i.e. severe microcephaly, sloping forehead, prominent eyes, broad nasal ridge, hypoplastic nasal septum, epicanthal folds), spontaneous chromosomal instability, cellular hypersensitivity to ionizing radiation and radioresistant DNA synthesis, without severe infections, immunodeficiency or cancer predisposition. Additional reported features include mild spasticity, slight and nonprogressive ataxia, hyperopia, multiple pigmented nevi, widely spaced nipples, and clinodactyly.
Identifier: ORPHA:240760
Parent terms: is a Multiple congenital anomalies/dysmorphic syndrome without intellectual disability; is a Polymalformative genetic syndrome with increased risk of developing cancer; is a Genetic multiple congenital anomalies/dysmorphic syndrome without intellectual disability; is a DNA repair defect other than combined T-cell and B-cell immunodeficiencies
